BNC1 (basonuclin zinc finger protein 1)
Homo sapiens, ChEA3 tissue library, endocrine glands

Content: genes co-expressed with the factor in samples of this tissue

Co-expressed genes (300):
RRAS2, ALPK2, FJX1, ARL4C, PLPP4, PLK2, UBASH3B, MGLL, GALNT14, MGAT5B, SLCO1B3, SLC20A1, TRNP1, PKM, NEK6, EPHA2, FOSL1, CPNE7, ANKRD33B, IL12A, KCNMA1, ELFN2, TM4SF19, EXT1, DNMT3B,
MSANTD3, LOXL2, RGS20, RAI14, TOX2, SH2D5, AC125634.1, RP11-564D11.3, HAVCR1, IL31RA, PTPN14, LAMB3, POLR3G, SACK1D, WNT7B, SERPINB7, FGF2, UCK2, S100A16, CDCP1, DDX21, SLC17A3, LYPD6, NIBAN1, RP11-356M20.1,
TUBA1C, ZIC2, SLCO4A1, PLEC, RACGAP1, HS3ST3A1, TLL2, RP13-644M16.5, SIRPD, POPDC3, ARSL, CNIH2, LBR, ANLN, AC013444.1, TRAM2, FLNA, RP11-381E24.1, UCN2, TFAP2A, SKA3, PALM2AKAP2, AC004231.7, KIF11, FIGN,
ECT2, HKDC1, JPT2, SIRPB1, FLG, KIF14, UGT2B7, NCAPH, IKBIP, TGM2, MKI67, NCEH1, BCO1, CPA6, GBX2, RP11-49I11.2, SLC7A1, TM4SF19-DYNLT2B, MYH16, TPX2, HMGA1P1, NKX2-5, WSCD1, C12orf75, CEP55,
ARHGAP11A, SLCO1B7, RP11-334A14.2, NCAPD2, KIF18B, TOR4A, RP4-576H24.2, ADAMTS3, RAD54B, KAAG1, CSE1L, CLGN, PKHD1, ADORA2B, SLC7A5, AC093616.4, MTFR2, SHC1, AC108463.2, COTL1, ELK3, IRAK1, ZNF296, ABCA12, LHX1,
TAS2R2, SMC4, HMGA1, NOLC1, RP11-1166P10.1, RP5-903E17.2, NLGN1, IQCJ-SCHIP1, SLC1A5, RP11-697E2.6, MTHFD2, WWTR1, KPNB1, AIMP1P2, KIFC1, NYX, AC243687.1, MYC, ERCC2, BASP1, IARS1, LMNB2, CDCA8, KRT81, DESI2,
PMAIP1, TMPO, OSCAR, CENPF, ENO1, RP11-49I11.3, HJURP, KRT79, INTS8, PRKCE, CCNA2, ULBP2, NUP188, LRRN4, SHCBP1, PAX2, SAPCD2, KIF4A, IGSF23, SERTAD4, METAP1, WDFY1, ITGB1, KIF20A, SRPK1,
RPLP0, SLCO1B1, ASPM, SP140, CATSPER1, BCAT1, RP4-576H24.4, SATB2, MPP3, BCL9L, ANKRD50, G3BP1, CHRDL1, WNT10B, NUDCD1, OR4F14P, ZNF488, RP11-146E13.5, NPM1, RP11-805F19.4, NCAPG, CAD, GJC1, IPO7, RP11-989E6.13,
TOP2A, PTDSS1, ZWINT, INCENP, TARS1, SNX25P1, MYEOV, TSR1, ACTN1, LL0XNC01-116E7.1, RHBDL3, GGH, ULBP1, RP11-318K12.1, SLC35F2, OR4F15, SNX18P7, CLIC4, ZFP91, ASAP1, FOXM1, TACC3, SERPINB8, MCM4, TUBB,
HNF4G, PATL1, ESPL1, RP11-195C7.3, CATSPERQ, FIBCD1, ARHGAP23, PAPPA2, NUS1P2, ITGA3, TM4SF18, BTBD16, AIDA, PANX1, E2F7, GAPDH, CYP2J2, LFNG, HNF1B, FANCI, POP1, PAICS, LY6K, LA16C-60H5.7, KIF23,
GULP1, PRKDC, MAP4K4, RIPK2, ALX4, TMCC1P1, RUMY3, DEPDC7, OR1F1, SLC6A15, ZBTB18, PDCD11, ZIC5, GPR45, PABPC1, ARL14EPL, DCBLD2, BEND4, RUNX2, WNT5B, PHLDA2, PHF19, PPP2R3A, DEPDC1, GPR39,
DKK3, RP11-357K9.2, URB2, LRRC8E, PHC2, PRRG1, CH17-296N19.1, CCT4, AC114776.1, C18orf54, PKN3, NSMAF, RAB3B, SLC16A3, CAMP, B4GALNT1, CDCA5, TCF19, RP11-168J18.6, BCAR3, EVC, TAF5L, RP11-697E2.7, PADI3, CNTF
